Organism: Homo sapiens
Source: DoRothEA
Confidence scale: A (highest, curated) to E (lowest, predicted from motifs or co-expression)

Confidence A, negative mode of regulation (6):
ITGAX, MACROD1, CD68, FPR1, BCL6, PARG

Confidence A, positive mode of regulation (96):
CD53, CLEC4G, NCF1, NR3C1, PDGFRB, ITGA2B, RNASE2, CTSS, RUNX1, FLI1, CD47, CXCR2, PTGIR, ZNF300, IL1B, PTPRE, CD163, LSP1, DAB2, TGFBR2, CD86, MSR1, ICAM1, BTK, VAV1,
TLR4, GATA1, CSF3R, EGR2, CSF1, CDKN2A, CD40, ACP5, WAS, MPO, REL, MMP2, ELANE, STAT3, TNF, PPBP, CXCR1, MME, ITGB2, SCARB1, ERG, IL5RA, PRTN3, CD22, CCL5,
P2RY10, FCER1A, PTPRC, CSF2RA, CD14, MNDA, FOS, CSF2, SERPINB1, CD33, CTSG, LY96, MCM3AP, CREBBP, NCF4, FLII, CIITA, CTSK, CSF1R, FCGR1A, JCHAIN, KCNMA1, TFEC, SCARB2, CTSE,
ITGAM, CYBB, APBB1IP, TYROBP, IL12B, MYB, HCK, VIP, CD58, ERAP2, IFIT3, ITGB1, FES, LCP2, DAPK2, B2M, BPI, TBXAS1, IL5, NCF2, TAL1

Transcription factor: SPI1 (Spi-1 proto-oncogene)
